tpm2
Homo sapiens, Harmonizome dataset GeneRIF Biological Term Annotations

tropomyosin 2 (beta). This gene encodes beta-tropomyosin, a member of the actin filament binding protein family, and mainly expressed in slow, type 1 muscle fibers. Mutations in this gene can alter the expression of other sarcomeric tropomyosin proteins, and cause cap disease, nemaline myopathy and distal arthrogryposis syndromes. Alternatively spliced transcript variants encoding different isoforms have been found for this gene.[provided by RefSeq, Mar 2009] (NCBI Entrez Gene Database, 7169)

Set type: biological term
Association: gene-biological term associations from literature-supported statements describing functions of genes
Measurement: association by literature curation

Genes (11):
CLIC1 CLIC4 CLU COL4A6 MYH3 TNNI2 TNNT3 TPM1 TPM2 TPM3 TPM4
